Set: low-density lipoprotein particle receptor binding
Species: Homo sapiens
Database: Harmonizome dataset GO Molecular Function Annotations 2023
Description: Interacting selectively and non-covalently with a low-density lipoprotein receptor. (Gene Ontology, GO_0050750)
Link: http://amigo.geneontology.org/amigo/term/GO:0050750
Set type: molecular function
Association: gene-molecular function associations from curated gene annotations
Measurement: association by literature curation

Genes (23):
AP2M1, AP2A1, CLU, SYT1, CLTC, APBB3, LRPAP1, HSPG2, APOE, DNAJA1, DKK1, APBB1, LDLRAP1, ANKRA2, SNX17, PCSK9, APOB, CRP, HSP90B1, MESD, LANCL1, PICALM, APOA5
